# mesenchymal pad of pelvic urethra of female

Organism: Mus musculus
Source: Alliance of Genome Resources curated wild-type expression
Aspect: anatomical structure

The mesenchymal pad of pelvic urethra of female (TS:24-TS:27). Three distinct clusters of condensed mesenchyme, centred on the midline of the pelvic urethra develop in the mesenchymal layer of the pelvic urethra of female and can be seen from TS:24 to birth (TS:27). Subdivided into anterior mesenchymal pad of pelvic urethra, dorsal mesenchymal pad of pelvic urethra and ventral mesenchymal pad of pelvic urethra of female. The mesenchymal pads are located where the prostate buds develop in males and are thought to play a role in prostate differentiation. Female mesenchymal pads are smaller and more elongated than those in the male. The pads are visible in haematoxylin and eosin stained tissue and are marked by certain genes; all 3 pads are marked at E17 by Fgf10 mRNA (also present in non-mesenchymal pad mesenchyme) and Scmh1 mRNA specifically marks the ventral mesenchymal pad of pelvic urethra of male/female.

Genes expressed here (30):
- Wnt5b (WNT family member 5B): (TS25, RNA in situ)
- Wt1 (WT1 transcription factor): (TS25, RNA in situ) PMID:21905163; (TS25, RNA in situ)
- Kit (Kit proto-oncogene receptor tyrosine kinase): (TS25, RNA in situ); (TS25, RNA in situ) PMID:21905163
- Wnt3a (WNT family member 3A): (TS25, RNA in situ)
- Fgf10 (fibroblast growth factor 10): (TS25, RNA in situ) PMID:21905163; (TS25, RNA in situ)
- Lef1 (lymphoid enhancer binding factor 1): (TS25, RNA in situ)
- Kdr (kinase insert domain protein receptor): (TS25, RNA in situ) PMID:21905163; (TS25, RNA in situ)
- Smug1 (single-strand selective monofunctional uracil DNA glycosylase): (TS25, RNA in situ) PMID:23920106
- Ilf3 (interleukin enhancer binding factor 3): (TS25, RNA in situ) PMID:21905163; (TS25, RNA in situ)
- Kdm1a (lysine (K)-specific demethylase 1A): (TS25, RNA in situ); (TS25, RNA in situ) PMID:21905163
- Mbd4 (methyl-CpG binding domain protein 4): (TS25, RNA in situ) PMID:23920106
- Snai2 (snail family zinc finger 2): (TS25, RNA in situ) PMID:21905163; (TS25, RNA in situ)
- Apobec3 (apolipoprotein B mRNA editing enzyme, catalytic polypeptide 3): (TS25, RNA in situ) PMID:23920106
- Aicda (activation-induced cytidine deaminase): (TS25, RNA in situ) PMID:23920106
- Dnmt1 (DNA methyltransferase 1): (TS26, RNA in situ)
- Rspo4 (R-spondin 4): (TS25, RNA in situ)
- Wnt2 (WNT family member 2): (TS25, RNA in situ)
- Pdgfrb (platelet derived growth factor receptor, beta polypeptide): (TS25, RNA in situ) PMID:21905163; (TS25, RNA in situ)
- Dnmt3b (DNA methyltransferase 3B): (TS25, RNA in situ); (TS25, RNA in situ) PMID:21905163
- Tet2 (tet methylcytosine dioxygenase 2): (TS28, RNA in situ) PMID:23920106; (TS25, RNA in situ) PMID:23920106
- Rspo1 (R-spondin 1): (TS25, RNA in situ)
- Rspo3 (R-spondin 3): (TS25, RNA in situ)
- Tdg (thymine DNA glycosylase): (TS28, RNA in situ) PMID:23920106; (TS25, RNA in situ) PMID:23920106
- Rspo2 (R-spondin 2): (TS25, RNA in situ) PMID:21936019; (TS25, RNA in situ)
- Scmh1 (Scm polycomb group homolog 1): (TS25, RNA in situ) PMID:21905163; (TS25, RNA in situ)
- Ror1 (receptor tyrosine kinase-like orphan receptor 1): (TS25, RNA in situ)
- Dnmt3a (DNA methyltransferase 3A): (TS26, RNA in situ); (TS25, RNA in situ) PMID:21905163; 2 more
- Ebf3 (early B cell factor 3): (TS25, RNA in situ) PMID:21905163; (TS25, RNA in situ)
- Tet1 (tet methylcytosine dioxygenase 1): (TS25, RNA in situ) PMID:23920106; (TS28, RNA in situ) PMID:23920106
- Pms2 (PMS1 homolog2, mismatch repair system component): (TS28, RNA in situ) PMID:23920106; (TS25, RNA in situ) PMID:23920106

Further genes annotated to more specific terms (1):
Wnt11

Identifier: EMAPA:32287
Parent terms: part of mesenchymal layer of pelvic urethra of female
Child terms with annotated genes: anterior mesenchymal pad of female (2); dorsal mesenchymal pad of female (1); ventral mesenchymal pad of female (5)
